microRNA set: box H/ACA telomerase RNP complex (GO:0090661)
Species: Mus musculus
Database: miEAA, GO Annotations indirect mature

microRNAs (18):
mmu-miR-302a-3p, mmu-miR-294-3p, mmu-miR-378a-3p, mmu-miR-3470b, mmu-miR-302b-3p, mmu-miR-5127, mmu-miR-150-5p, mmu-miR-5125, mmu-miR-3087-3p, mmu-miR-3110-5p, mmu-miR-295-3p, mmu-miR-1971, mmu-miR-302d-3p, mmu-miR-1981-5p, mmu-miR-434-3p, mmu-miR-1896, mmu-miR-291a-3p, mmu-miR-105
